Organism: Mus musculus
Source: Gene Ontology annotations
Aspect: biological process
Evidence codes: IEA electronic annotation; ISO sequence orthology

Genes annotated directly (1):
- Slc4a11 (solute carrier family 4, sodium bicarbonate transporter-like, member 11): involved in, IEA; ISO

GO term: borate transport
The directed movement of borate into, out of or within a cell, or between cells, by means of some agent such as a transporter or pore. Borate is the anion (BO3)3-; boron is a group 13 element, with properties which are borderline between metals and non-metals.
Identifier: GO:0046713
Parent terms: is a inorganic anion transport
Child terms with annotated genes: borate transmembrane transport (1)
